Transcription factor: ZFP30 (ZFP30 zinc finger protein)
Species: Homo sapiens
Database: ChEA3 tissue library, retina
Content: genes co-expressed with the factor in samples of this tissue

Co-expressed genes (300):
ZNF160, ZNF610, ZNF253, ZNF260, ZNF781, ZNF491, HSDL1, ZNF737, ZNF841, ZNF420, INTS6L, ZNF417, AC074141.3, NUDT21, C17orf75, ZNF776, ZNF708, POLI, TMEM170A, FAM217B, ZNF551, ZNF461, ZNF43, ZNF607, CECR2,
MIS12, ZNF418, ZNF24, LRRC37B, ZNF709, SOCS7, GDPD1, ZNF329, TARS3, ZNF682, ZNF154, ZNF627, XKR7, ZNF134, ZNF227, TTC3, GRK3, PIAS1, ZNF136, ZNF594, RBM39, CEP95, YPEL1, PAFAH1B1, MSI2,
ZFP1, ZNF180, ZNF112, ZNF45, CBFA2T2, C21orf91, BRWD3, ZIK1, ZNF83, VEZF1, MBTD1, ZNF529, ZNF8, PAXBP1, ZNF606, ZNF587, ZNF397, MINDY2, WSB1, RP11-437B10.1, ZNF570, HMGN1, ZNF226, ZNF567, DPY19L3,
TRAPPC13P1, SPAG9, RHOT1, ZNF566, ZNF443, ZNF699, ZNF302, ZNF558, ARK2C, RP11-255H23.2, ZNF254, SKA2, ZFP90, ZNF507, ZNF738, ZFP14, ZSCAN29, NEXMIF, ZSCAN2, GPRASP3, ZNF681, INSM1, PRPSAP2, TCEAL7, ZNF548,
ZNF763, SMAD4, ZNF146, ZNF20, CH17-258A22.4, GOLGA6L9, MIB1, ZNF711, TLK2, ZNF286A, ZNF780B, SS18L1, ZNF211, ZIC3, PAK5, ZNF532, ZNF75D, KDM6A, UBXN7, ZNF790, CARD8, ZNF586, RRN3P1, ZKSCAN2, PEX1,
ZNF550, ZNF559, SEMA6D, ELP2, OFD1, ZNF846, TTLL7, ZNF266, CCP110, CHRNB4, MORC3, NINL, LTN1, CTPS2, FBXO11, ST8SIA2, TAOK1, ZNF256, ZNF235, KLHL7, MMD, ZNF528, SECISBP2, ZNF614, FAM227A,
CTD-2561J22.3, GSE1, LLNLF-187D8.1, NREP, DMXL2, METTL16, TMEM121B, ABI2, LRRC74BNL, ZNF382, PAK3, SLX4IP, PIGA, CDH20, WNK3, ZC3H12B, SUZ12P1, NRIP1, ZNF833P, STAG2, CDK5R1, KIAA0408, ZNF197, DACH2, DNAAF9,
IPO5P1, ZC4H2, PRKAR2B, ZNF337, ZMAT1, RPAIN, ZNF624, MTMR4, ZNF555, PPM1D, ZNF649, TCAF1, IREB2, TP53BP1, UBA2, SUGP2, KPNA1, KIRREL2, ZNF431, ZNF559-ZNF177, ZNF30, PCDH19, ZNF283, FAN1, NLK,
SMIM17, NOL4, RELCH, KDM3A, ZNF334, RBM41, SMARCA5, ZNF223, ZNF616, CASD1, ZNF404, AKAP7, CHD2, SCML2P2, SPIN3, GTF2IP4, RBMX, ZNF69, ZNF415, CEP76, DACH1, ZCCHC18, EIF4A2, USP49, ZNF700,
RP4-669P10.19, MATR3, ZNF569, ZNF778, CRKL, RAB2B, CCNT2, KIDINS220, SEZ6L, CTDSPL2, ZNF439, RAB39B, GABPB1, RP5-981L23.2, RP11-496H1.1, H3-3A, DNMT3B, PCDH11X, POGK, C9orf72, JMY, ZNF181, BRWD1, DDX17, TRIM24,
HIC2, KCNH8, DCX, CTC-325H20.7, ZNF573, RAB11FIP1P1, ARMCX4, AGO4, ARPIN, CASC3, VN1R108P, ANP32A, EML1, USPL1, RIBC2, RAB9B, ADNP, CBLN2, RND2, DLG3, DZIP3, TM2D3, TCP10L3, RUFY2, ATRX,
DCTN4, MYEF2, OGA, TMSB4XP6, DDX5, MSL1, SCML2, MIER3, ZNF22, OLIG2, THOC1, UBE2Q2P2, COIL, FBXO45, EPC1, BMS1P1, TUBD1, WDR19, SYNRG, TTLL9, ABCA5, ZNF577, ZNF350, SRSF10, CBX1
